Organism: Xenopus tropicalis
Source: Alliance of Genome Resources disease annotations
Evidence codes: IEA electronic annotation

Associated genes (1):
- pgm5 (phosphoglucomutase 5): implicated via orthology, IEA based on PGM1 (Sce), PGM2 (Sce)

Disease: congenital disorder of glycosylation It
A congenital disorder of glycosylation I that is characterized by a wide range of clinical manifestations, most commonly presenting with bifid uvula with or without cleft palate at birth, associated with growth delay, hepatopathy with elevated aminotransferase serum levels, myopathy (including exercise-related fatigue, exercise intolerance, muscle weakness), intermittent hypoglycemia, and dilated cardiomyopathy and/or cardiac arrest, due to decreased phosphoglucomutase 1 enzyme activity and has material basis in homozygous or compound heterozygous mutation in the PGM1 gene on chromosome 1p31.
Identifier: DOID:0080570
Synonyms: CDG1T; CDG It; CDGIt; congenital disorder of glycosylation 1t; congenital disorder of glycosylation type 1T; congenital disorder of glycosylation, type IT
Parent terms: is a congenital disorder of glycosylation type I; is a autosomal recessive disease; is a glycogen storage disease
